CCDC51
Homo sapiens, Enrichr library BioPlex 2017

Set type: proteins that physically interact with the named protein or belong to its complex
Resource: http://bioplex.hms.harvard.edu/

Genes (30):
YOD1, GM2A, ARG1, NEU2, PLBD1, NCCRP1, JUP, PTPRN, CEACAM21, NEFH, KPRP, PCDH20, SNRNP27, DSP, PKP3, TGM5, TPM2, DUSP14, ALOX12B, CPA4, CDSN, TGM1, WDFY2, ECM1, TGM3,
DSG1, IL1R2, PKP1, POF1B, SERPINB2
